# box C/D snoRNA binding

Organism: Homo sapiens
Source: miEAA, miRPathDB GO Molecular function mature

microRNAs (2):
- hsa-miR-4476
- hsa-miR-6876-5p
